Organism: Homo sapiens
Source: Harmonizome dataset COMPARTMENTS Text-mining Protein Localization Evidence Scores
Set type: cellular component
Association: protein-cellular component associations from automated text-mining of biomedical literature
Measurement: association by text-mining

Genes (68):
SH3TC2 BFSP2 SMAD4 NOL9 TAS1R1 CPA1 KRT86 RUNX1T1 CAT UBE2D4 CPA2 UBE2E1 ITGA2 UBE2T UBE2L3 UBE2E3 UBE2C ARPP21 COLEC12 PPP1R14A UBE2A TRO ATP5PO FES UBE2I
CCL8 UBE2G2 YME1L1 METTL13 MDH2 CHL1 PROK2 MDH1 DECR1 GLDC ADAMTS2 HAO1 HAO2 EFS TPT1 UBE2D2 MGAM UBE2N FDXR HMBS IDH2 RBSN ME3 HTRA1 FGD1
CLPP SRP54 CYP26A1 LAP3 DYRK1A FECH GSR UBE2K CLEC3A TPI1 CLEC2B PCK2 PCK1 SOD2 UBE2S CLEC10A SLC25A16 SPTA1

Gene list: photosystem ii oxygen evolving complex
A complex, composed of a cluster of manganese, calcium and chloride ions bound to extrinsic proteins, that catalyzes the splitting of water to O2 and 4 H+. In cyanobacteria there are five extrinsic proteins in OEC (PsbO, PsbP-like, PsbQ-like, PsbU and PsbV), while in plants there are only three (PsbO, PsbP and PsbQ). (Gene Ontology, GO_0009654)
